Gtr1-Gtr2 GTPase complex
Drosophila melanogaster, Gene Ontology annotations

A heterodimer GTPase complex. In S. cerevisiae, this complex contains Gtr1p and Gtr2p proteins.

Identifier: GO:1990131
Parent terms: is a GTPase complex
Aspect: cellular component
Evidence codes: IBA biological aspect of ancestor; IEA electronic annotation; NAS non-traceable author statement

Genes annotated directly (2):
- RagC-D (Ras-related GTP binding C/D): part of, NAS PMID:39513902; IBA; IEA
- RagA-B (Ras-related GTP binding A/B): part of, NAS PMID:39513902; IBA
